# thyroid dyshormonogenesis 6

Organism: Saccharomyces cerevisiae S288C
Source: Alliance of Genome Resources disease annotations
Evidence codes: IEA electronic annotation

A familial thyroid dyshormonogenesis that has material basis in homozygous or compound heterozygous mutation in DUOX2 on chromosome 15q21.1.

Associated genes (3):
- AIM14 (putative metalloreductase): implicated via orthology, IEA based on DUOX2 (Hsa)
- FRE8 (putative ferric-chelate reductase): implicated via orthology, IEA based on DUOX2 (Hsa)
- FRE5 (putative ferric-chelate reductase): implicated via orthology, IEA based on DUOX2 (Hsa)

Identifier: DOID:0112189
Synonyms: congenital hypothyroidism due to dyshormonogenesis 6; DUOX2-RELATED CONDITION; DUOX2-RELATED DISORDERS; genetic defect in thyroid hormonogenesis 6; TDH6
Parent terms: is a autosomal recessive disease; is a familial thyroid dyshormonogenesis
